GTPase activating protein binding
Candida tropicalis MYA-3404, Gene Ontology annotations

Binding to a GTPase activating protein.

Identifier: GO:0032794
Synonyms: GAP binding
Parent terms: is a protein binding
Aspect: molecular function
Evidence codes: IEA electronic annotation

Genes annotated directly (1):
- CTRG_05122 (uncharacterized protein): enables, IEA
